# RPS6KB1

Organism: Homo sapiens
Source: Harmonizome dataset PhosphoSitePlus Substrates of Kinases
Set type: kinase
Association: substrate-kinase associations from low-throughput or high-throughput phosphoproteomics data
Measurement: association by data aggregation

ribosomal protein S6 kinase, 70kDa, polypeptide 1. This gene encodes a member of the ribosomal S6 kinase family of serine/threonine kinases. The encoded protein responds to mTOR (mammalian target of rapamycin) signaling to promote protein synthesis, cell growth, and cell proliferation. Activity of this gene has been associated with human cancer. Alternatively spliced transcript variants have been observed. The use of alternative translation start sites results in isoforms with longer or shorter N-termini which may differ in their subcellular localizations. There are two pseudogenes for this gene on chromosome 17. [provided by RefSeq, Jan 2013] (NCBI Entrez Gene Database, 6198)

Genes (29):
- CREM (cAMP responsive element modulator)
- CAD (carbamoyl-phosphate synthetase 2, aspartate transcarbamylase, and dihydroorotase)
- NCBP1 (nuclear cap binding protein subunit 1)
- URI1 (URI1 prefoldin like chaperone)
- ESR1 (estrogen receptor 1)
- STK11 (serine/threonine kinase 11)
- IRS1 (insulin receptor substrate 1)
- FMR1 (fragile X messenger ribonucleoprotein 1)
- TRIB2 (tribbles pseudokinase 2)
- PPARGC1A (PPARG coactivator 1 alpha)
- BACH2 (BACH transcriptional regulator 2)
- GSK3B (glycogen synthase kinase 3 beta)
- RPS6KB1 (ribosomal protein S6 kinase B1)
- MXD1 (MAX dimerization protein 1)
- EEF2K (eukaryotic elongation factor 2 kinase)
- GLI1 (GLI family zinc finger 1)
- RICTOR (RPTOR independent companion of MTOR complex 2)
- MTOR (mechanistic target of rapamycin kinase)
- NDRG2 (NDRG family member 2)
- DEPTOR (DEP domain containing MTOR interacting protein)
- RPS6 (ribosomal protein S6)
- GRIA1 (glutamate ionotropic receptor AMPA type subunit 1)
- POLDIP3 (DNA polymerase delta interacting protein 3)
- MDM2 (MDM2 proto-oncogene)
- TP63 (tumor protein p63)
- CCT2 (chaperonin containing TCP1 subunit 2)
- PDCD4 (programmed cell death 4)
- EIF4B (eukaryotic translation initiation factor 4B)
- MAPT (microtubule associated protein tau)

Link: http://www.ncbi.nlm.nih.gov/gene/6198
